SPZ1 (spermatogenic leucine zipper 1)
Homo sapiens, ChEA3 tissue library, all tissues

Content: genes co-expressed with the factor in samples of this tissue

Co-expressed genes (300):
TBC1D28, RP11-566K19.5, RP11-578F21.4, GOLGA6L7, GOLGA6D, TMCO5B, GARIN5B, OR2H1, C3orf22, KIF2B, GOLGA6L2, BPIFA3, PPP1R2C, TBATA, DRICH1, RP11-404K5.2, OR7E156P, SPATA3, RP11-104H15.12, CCDC54, PRR30, CABS1, CAPZA3, PRM1, SPATA31D5P,
OR11K1P, SPATA31D1, GOLGA6L22, TEX44, SMCP, SPATA31F1, TMEM31, GARIN6, PRM2, TMEM191C, DUSP21, RP11-613H2.1, SRRM5, HMGB4, RP11-457D20.2, GARIN3, RNF151, TXNDC2, ACTL7B, C20orf141, CTC-441N14.4, RP11-360D2.1, GOLGA6L10, RP11-798K23.3, RNF133,
H1-7, LRTM3, FAM187B, LELP1, TTLL8, SLC6A10P, SPATA31E1, GOLGA6B, ZDHHC19, TSKS, RP11-1379J22.7, TBC1D3F, SPPL2C, GTSF1L, FSCB, RNF148, GOLGA8F, TSSK6, GOLGA2P6, TMEM191A, FAM153A, TCP11, C20orf173, CCDC188, CALR3,
AC130709.1, ODF1, RP11-483E23.2, RP11-526D8.7, ACSBG2, SPANXN5, HOMER2P2, GTF2IP20, C10orf120, DNAJB8, TPD52L3, GARIN1B, MROH5, SOFU1, UBQLN3, FAM209A, TNP1, PCSK4, C10orf62, CTB-134H23.2, TBC1D3B, RP11-266L9.3, CCDC185, RP11-114H24.2, SPATA31A1,
CFAP144P1, NEFHP1, UBL4B, CTA-246H3.8, HOMER2P1, TRIM42, TMCO2, SPATA31C2, PGK2, GOLGA6L5P, SPACA4, TPPP2, RP11-384K6.6, RP11-244K5.6, PRNT, PRSS37, PRM3, GOLGA6L6, ADAM6, HSFY1P1, RP11-486O13.5, PHF7, SPEM2, DNAJB7, EVX1,
GOLGA6L17P, SPATA31F2P, IQCF4P, RP11-1023L17.2, GOLGA6L3P, RP11-100G15.12, CRISP2, RP11-24M17.5, C21orf140, RP11-98J23.1, ELOA2, NPIPB4, FNDC8, NPIPB6, NSUN4, SPATA31C1, BOD1L2, RP11-727F15.14, RNASEH1P2, SMKR1, ACTRT2, SPEM1, CIMAP1D, TBC1D29P, UBE2U,
LMNTD2, RP11-249L12.1, SPATA31A3, GARIN2, LRRC37A6P, OR7E104P, ACTL7A, RTP5, SPATA31A5, TBC1D26, RP11-974F13.5, HLA-F, SPANXN1, TMEM191B, CCDC196, EVX2, OR7E101P, TRIM17, LRRC37A3, U51561.1, TBC1D3P1, RP11-848G14.5, MS4A14, AC000095.12, GOLGA8O,
NPIPB7, GOLGA6C, TEKT5, FAM209B, NT5DC4, RP11-147L13.7, SOX30, TEX55, TMPRSS4, AKAP4, RP11-15B24.3, TSSK2, LRRC74A, EQTN, RP4-816N1.8, SEPTIN4, TBC1D3G, TBC1D3P2, SUMO1P1, ERICH2, C16orf78, GTF2IP12, RP11-823P9.3, UBQLNL, RGS22,
FAM153B, GARIN1A, ACKR5, FAM186A, RP13-254B10.1, AXDND1, OXCT2, CBY2, TEX38, IRGC, HSFY2, STPG3, H1-9P, SPATC1, ETNK2, CYLC2, ASPDH, RAD21L1, TSSK3, FAM238B, GOLGA2P9, ALLC, GIGYF2, ZMYND15, RP11-402G3.5,
SPATA31D3, CCDC9, OR5E1P, RP11-566K19.9, ANKRD30BP3, DNAJC4, EIF4BP8, MYH7B, AP2A1, VN1R2, SPMAP1, GOLGA8K, SPATA32, CDK11A, TSPAN16, CH507-42P11.2, TEX56P, GOLGA8T, ZNF513, GARIN4, VCY, VCY1B, TBC1D3I, GOLGA6A, RP11-91K8.4,
C22orf46P, MROH2B, KRT33A, RP11-527L4.9, HSFY1, FBXO39, MS4A6E, MARCHF10, FUNDC2P2, CCDC136, CTAGE1, DBIL5P, CCDC187, AC026150.6, NRARP, C22orf31, CLPB, ANKRD53, PRSS54, FAM90A1, TRMT5, CCDC63, ZSWIM9, OLFM5P, MTRNR2L11,
HSPA1L, MEX3B, RP11-124L9.2, C2orf78, SPMAP2, SPATA31A6, LRRC52, AKAP1, SIRPD, LINC01347, CPAP, AF131216.1, TBC1D3K, AKNAD1, HCN4, ZBTB47, RNASE11, RP11-726G1.1, DCAF1, RIMBP3, TBC1D3, CTD-2501B8.1, PRSS58, USP6, ST6GALNAC2
